Transcription factor: ZNF221 (zinc finger protein 221)
Species: Homo sapiens
Database: ChEA3, Enrichr query co-occurrence library
Content: the 300 genes that most often appear with the factor in gene lists submitted for enrichment analysis

Co-occurring genes (298):
EGR1, ZNF223, ZNF234, ZNF155, ZNF284, ZNF404, SERPINB8, ZNF45, ZNF573, ZNF224, RNF141, ZNF226, ZNF780B, ZNF493, ZNF235, ZNF117, ARHGAP42, CXCL10, NCOA3, LCOR, PDPK1, HHAT, ZNF283, KMT2C, AURKB,
CADPS2, ZNF772, ZNF180, ZNF570, FAT4, ZNF229, ZNF585B, ZNF233, ZNF568, ZNF222, ZNF829, ZNF227, PDE4DIP, CHD6, DST, HYDIN, ZNF546, ZNF681, MTUS1, VCAN, ZNF528, SYNE1, ZNF382, ZNF571, ZNF701,
ZNF470, ZNF100, ZNF345, PCDHGA5, SMIM29, ZNF577, ZNF417, ZNF112, DYNC2H1, ZNF717, SAMD9, KCNMB3, FGFR1, DLEC1, PCDHB16, ZNF461, ZNF415, ZNF585A, ZNF675, PRKCSH, ZNF420, ZNF28, CDKL5, ZNF793, ZNF91,
ZNF268, ZFP82, ZNF429, TTN, ERO1B, ZNF480, SYTL2, ZKSCAN8, ZNF471, ZNF208, FANCA, KLF12, PTP4A3, ZNF813, SEMA3A, ZNF737, ZNF606, ADGRV1, ZNF141, ZNF749, ZNF682, FMO4, KNL1, THBS1, ZFP14,
COL12A1, ZNF253, CYP21A2, KIF20B, ETV1, ZNF37A, ZNF527, ZNF615, DPYSL2, DCLRE1A, ZNF678, ZNF594, ZNF81, VN1R1, NCKAP5, CENPF, HOOK2, ZNF432, ZNF85, FLT3, POPDC1, BAZ2B, ANKRD36, HIVEP1, ZNF484,
TTC21B, RORA, ATF7IP, ZNF239, ZNF426, ZNF613, ZNF443, SYNE2, IQGAP2, RFX3, ZNF611, ZNF43, EFNA2, LAMA5, FREM2, MMP16, CLSPN, PCLO, FZD9, IGF1R, HELB, RESF1, ZNF441, ZNF350, ZNF154,
ZNF850, CUBN, ZFP37, ZNF292, ZNF260, ANK3, GHR, ZNF583, ZNF780A, ZFP28, ZNF214, ZNF607, ZNF778, DDR2, SLC7A11, VSIG2, AKAP12, NAV3, DDIT4, ZNF569, ZNF460, ZNF273, ZNF285, FAT1, EXPH5,
ZNF790, NIPSNAP3B, SOX5, STOX1, COL14A1, TIAM2, ZNF543, ZNF776, ZNF549, ZNF347, ZNF765, STEAP2, PYGO1, TCF7L2, ZNF439, IGSF3, ZSCAN12, METAP2, ZNF419, ZNF879, AGBL3, N4BP2, LRP1B, CREB5, ITGB8,
KCNMA1, SVIL, SETBP1, ZNF567, ZNF320, LRIG1, CPA4, LPAR1, IGFBP3, MRPS7, TNFAIP2, TRPS1, ZNF578, ZNF708, ZNF649, ZNF550, ZNF492, VPS13B, ABCA1, FRAS1, MKI67, MYB, MRPL36, SIX4, MAST4,
RYR2, SNX29, ZNF160, ZNF700, DOCK10, NBEA, IGSF10, BHLHE40, ZNF300, ZNF440, ZNF880, ZNF529, CDH19, FMN1, PLEKHG2, NRP1, CELSR1, RNF213, ZNF566, CFAP69, ZNF502, ZNF491, PDE4B, BRCA2, VWDE,
GNPDA1, DOCK4, NRCAM, NECTIN3, ZNF254, ZNF610, LIFR, HMCN1, ASPM, MYEF2, PIGU, HSPA4L, SEMA3D, TET1, PDE4D, PPL, USP49, MICAL2, ERCC6L2, ZNF83, DMXL1, ALX4, ZNF462, PCDH7, PXDN,
CDH11, ANKLE1, ZNF35, XK, CNTN1, POLK, ADAMTS1, LNPEP, ZNF506, ZNF530, ZNF836, COLEC11, PLCB1, NEB, PTPRJ, ZFP30, SRGAP1, EPSTI1, CRYBG3, ZNF107, ZNF605, ZNF844, P2RX7
